Transcription factor: ZNF507 (zinc finger protein 507)
Species: Homo sapiens
Database: ChEA3 tissue library, retina
Content: genes co-expressed with the factor in samples of this tissue

Co-expressed genes (300):
ZNF587, SON, BRWD3, ZNF841, ZNF776, ATRX, ZNF260, CBFA2T2, ZNF417, THOC2, ZNF551, TAB3, ZNF134, ZNF160, TTC3, RALGAPB, CECR2, ZNF616, PAXBP1, MSI2, RBM39, C21orf91, ZNF154, HELZ, LTN1,
LRRC37BP1, ZC3H12B, RALGAPA2, DPY19L3, ZNF528, KDM6A, NEXMIF, NHS, SUGP2, RBM41, TMEM170A, ZNF586, VEZF1, ZNF708, ZNF254, RAB11FIP1P1, DNAAF9, CARD8, ZFP30, ZNF781, ZNF550, ZNF280C, ADNP, GPATCH8, ZNF83,
ZMAT1, WSB1, ZNF792, KANSL1, ZNF227, SYNRG, GPRASP3, ZNF737, GRK3, ZNF559-ZNF177, TAOK1, POLI, TAF1, ZNF549, LRRC37B, ZNF182, CEP95, SMAD4, ZIK1, ZNF529, FAM217B, ZNF491, ZNF253, ZNF443, ZNF112,
NCOA6, CRKL, TTC28, DYRK1A, ZNF624, ZNF711, DDX17, ZNF45, MARF1, NCBP3, ZNF234, CHD6, SS18L1, SPIN3, PAFAH1B1, ZNF738, ZNF833P, IRGQ, ZNF43, ZIC3, ARMCX4, INTS6L, IQCN, CTC-325H20.7, ZNF397,
ZNF337, ZNF846, PHF8, RP5-981L23.2, ZNF334, ZNF558, KIZ, ZNF682, ZNF136, RBBP6, ZNF614, MBTD1, PAK3, ZNF606, PAK5, NPEPPS, ZNF382, PRR14L, RFX7, ZNF461, PIAS1, SMIM17, ZNF607, ZNF418, OFD1,
CASC3, YPEL1, PCDH11X, ZNF8, ZNF180, ZNF609, PCDH19, HUNK, ADARB1, GABPA, ZNF137P, OGT, SOCS7, GOLGA6L9, ZNF69, SCAF4, ZNF420, SPAG9, GCNT1P1, ZNF302, HMGN1, ZNF146, ZKSCAN8, MTMR4, MTMR3,
PEG3, RGL4, LSM14A, ZSCAN29, ZNF135, SRRD, TAF4, TENM1, SETD4, NF1, CCP110, ZIM2, SETBP1, ULK2, AC074141.3, BCOR, ITSN1, BPTF, ATP9A, EIF4ENIF1, RBMX, ZNF790, ZNF610, EWSR1, ZNF350,
ZKSCAN2, SKA2, MSL1, ZNF763, ZNF772, ZNF532, SCML2, CTCF, ZNF594, ARK2C, ZNF663P, DCAF7, ZNF778, RNF111, SUZ12, RP11-242D8.2, DACH2, VN1R83P, ZNF226, MYT1, ZNF266, BNIP3P26, MMD, ZNF548, RNMT,
DDX5, CHD2, SPRY3, ZNF431, BCLAF3, FMR1, RP11-835E18.4, HDHD2, PRDM2, SECISBP2L, DLG3, RPGR, RIBC2, SEPTIN6, KIAA0753, PPM1E, ZNF75D, TCP11X2, EP300, DCTN5, DYNC1LI2, ZNF235, LUC7L3, GSK3B, SEZ6L,
ZNF836, GGNBP2, ZNF582, VSTM2B, SPIN4, NLGN4X, RP11-420K14.3, AFG3L1P, CH17-258A22.4, ZNF845, ZNF577, ZNF749, GPATCH1, SCML2P2, RPRD1B, POGZ, IREB2, ATOSA, VN1R108P, ZNF700, BRD7, ZNF24, BTBD3, ZNF559, RP4-669P10.19,
RP11-258C19.4, TRAPPC13P1, SRSF6, PHF6, PHF10, ZFP14, MTCL2, MORC3, CASK, BNIP3P27, ZNF780B, ZNF211, RP11-266L9.6, NCOR1, NOVA2, SMC1A, ZCCHC14, PIGA, ZNF567, TUBGCP4, ZNF20, ZFP90, SSH2, SIN3A, KMT2E,
GSE1, COIL, PIK3C3, TRIM44, BNIP3P9, MAGOH2P, RP3-389A20.5, PKNOX1, PRPSAP1, LRRC37A2, SRRM2, GREB1L, FBXL20, HNRNPA3, ZNF627, CACNG5, RRN3P1, RP11-255H23.2, RP11-420K14.6, RAB39B, YIPF6, ZNF439, RP11-382A20.3, DDX42, MAGEE2
